# Acyl-CoA Biosynthetic Process (GO:0071616)

Organism: Homo sapiens
Source: Enrichr library GO Biological Process 2026
Set type: genes annotated to a Gene Ontology biological process
Resource: http://www.geneontology.org/

Genes (18):
- PPT1 (palmitoyl-protein thioesterase 1)
- FASN (fatty acid synthase)
- ACSS1 (acyl-CoA synthetase short chain family member 1)
- HTD2 (hydroxyacyl-thioester dehydratase type 2)
- DIP2A (DIP2 acetate--CoA ligase A)
- PPCS (phosphopantothenoylcysteine synthetase)
- MLYCD (malonyl-CoA decarboxylase)
- ACAT1 (acetyl-CoA acetyltransferase 1)
- ACLY (ATP citrate lyase)
- MCEE (methylmalonyl-CoA epimerase)
- CBR4 (carbonyl reductase 4)
- SLC27A2 (solute carrier family 27 member 2)
- ACACA (acetyl-CoA carboxylase alpha)
- PPT2 (palmitoyl-protein thioesterase 2)
- ACSS2 (acyl-CoA synthetase short chain family member 2)
- MMUT (methylmalonyl-CoA mutase)
- PCCA (propionyl-CoA carboxylase subunit alpha)
- GCDH (glutaryl-CoA dehydrogenase)
